Compound: Corilagin
Species: Homo sapiens
Database: DSigDB
Evidence: PubChem bioassay activity

Targets (51):
- ABHD5 (abhydrolase domain containing 5, lysophosphatidic acid acyltransferase)
- ABL1 (ABL proto-oncogene 1, non-receptor tyrosine kinase)
- BAZ2B (bromodomain adjacent to zinc finger domain 2B): Potency 0.7943 uM
- BCL2L1 (BCL2 like 1)
- BLM (BLM RecQ like helicase): Potency 5.6234 uM
- CBFB (core-binding factor subunit beta): Potency 0.2239 uM; Potency 0.8913 uM
- CTDSP1 (CTD small phosphatase 1)
- DLD (dihydrolipoamide dehydrogenase)
- DNMT1 (DNA methyltransferase 1)
- DRD3 (dopamine receptor D3)
- EHMT2 (euchromatic histone lysine methyltransferase 2): Potency 1.5849 uM
- FEN1 (flap structure-specific endonuclease 1): Potency 0.7079 uM
- GFER (growth factor, augmenter of liver regeneration)
- GNAO1 (G protein subunit alpha o1)
- GSTO1 (glutathione S-transferase omega 1)
- HPGD (15-hydroxyprostaglandin dehydrogenase): Potency 1.7783 uM
- JAK2 (Janus kinase 2)
- L3MBTL1 (L3MBTL histone methyl-lysine binding protein 1): Potency 0.1 uM
- MAPT (microtubule associated protein tau): Potency 7.9433 uM
- MCL1 (MCL1 apoptosis regulator, BCL2 family member): IC50 4.4849 uM
- NAE1 (NEDD8 activating enzyme E1 subunit 1)
- NCOA2 (nuclear receptor coactivator 2)
- NR2E3 (nuclear receptor subfamily 2 group E member 3)
- PAFAH1B2 (platelet activating factor acetylhydrolase 1b catalytic subunit 2)
- PAFAH1B3 (platelet activating factor acetylhydrolase 1b catalytic subunit 3)
- PAFAH2 (platelet activating factor acetylhydrolase 2)
- PLA2G7 (phospholipase A2 group VII)
- PLIN5 (perilipin 5)
- PLK1 (polo like kinase 1): Potency 9.4662 uM
- POLB (DNA polymerase beta): Potency 0.1585 uM
- PPARG (peroxisome proliferator activated receptor gamma)
- PREPL (prolyl endopeptidase like)
- RBBP9 (RB binding protein 9, serine hydrolase)
- RGS16 (regulator of G protein signaling 16): EC50_MICROM 6.68 uM
- RGS19 (regulator of G protein signaling 19): EC50_MICROM 3.18 uM
- RGS4 (regulator of G protein signaling 4): EC50_MICROM 4.12 uM
- RGS7 (regulator of G protein signaling 7): EC50_MICROM 1.15 uM
- RGS8 (regulator of G protein signaling 8)
- RIN1 (Ras and Rab interactor 1)
- RUNX1 (RUNX family transcription factor 1): Potency 0.2239 uM; Potency 0.8913 uM
- SAE1 (SUMO1 activating enzyme subunit 1)
- SUMO1 (small ubiquitin like modifier 1)
- TNNC1 (troponin C1, slow skeletal and cardiac type): IC50 0.67676 uM
- TNNI3 (troponin I3, cardiac type): IC50 0.67676 uM
- TNNT2 (troponin T2, cardiac type): IC50 0.67676 uM
- UBA2 (ubiquitin like modifier activating enzyme 2)
- UBE2I (ubiquitin conjugating enzyme E2 I)
- UBE2M (ubiquitin conjugating enzyme E2 M)
- USP2 (ubiquitin specific peptidase 2): Potency 3.1623 uM; Potency 16.4816 uM
- VCP (valosin containing protein): IC50 4.195 uM
- WEE1 (WEE1 G2 checkpoint kinase)
